Compound: vitamin B12
Species: Homo sapiens
Database: DSigDB
Evidence: PubChem bioassay activity

Targets (1):
- ABCB1 (ATP binding cassette subfamily B member 1)
